Compound: PD227035
Species: Homo sapiens
Database: Probes & Drugs

Targets (5):
- FFP: biochemical pActivity 4.5
- GAA (alpha glucosidase): biochemical pActivity 6.65
- HPGD (15-hydroxyprostaglandin dehydrogenase): biochemical pActivity 4.85
- ALDH1A1 (aldehyde dehydrogenase 1 family member A1): biochemical pActivity 5.05
- MAPT (microtubule associated protein tau): biochemical pActivity 4.72
